# GOBP_ENDOSOME_MEMBRANE_TUBULATION

Organism: Homo sapiens
Source: MSigDB 2026.2.Hs, GO biological process

endosome membrane tubulation

Members (5):
CORO1C MICALL2 SNX5 TMCC1 SNX1

Exact source: GO:0097750
